detoxification of arsenic-containing substance
Caenorhabditis elegans, Gene Ontology annotations

Any process that reduces or removes the toxicity of compounds containing arsenic, including arsenates, arsenites, and arsenides. These include transport of such compounds away from sensitive areas and to compartments or complexes whose purpose is sequestration of arsenic or arsenic-containing compounds.

Identifier: GO:0071722
Synonyms: detoxification of arsenic
Parent terms: is a detoxification; part of response to arsenic-containing substance
Aspect: biological process
Evidence codes: IMP mutant phenotype

Genes annotated directly (1):
- asna-1 (ATPase asna-1): involved in, IMP PMID:17419726
